Organism: Homo sapiens
Source: LncTarD

Negatively regulated targets (1):
- HOTAIR (HOX transcript antisense RNA): Prostate cancer, sponge, cancer progression(-); PMID 29141691

Regulator (lncRNA or gene): miR-193a (microRNA 193a)
